Organism: Danio rerio
Source: Gene Ontology annotations
Aspect: biological process
Evidence codes: IBA biological aspect of ancestor; IDA direct assay; IEA electronic annotation; IGI genetic interaction; IMP mutant phenotype

Genes annotated directly (6):
- atoh7 (atonal bHLH transcription factor 7): acts upstream of or within, IMP PMID:11430806
- prdm1b (PR domain containing 1b, with ZNF domain): involved in, IEA
- prdm1c (PR domain containing 1c, with ZNF domain): involved in, IBA; IEA
- shha (sonic hedgehog signaling molecule a): involved in, IEA
- shhb (sonic hedgehog signaling molecule b): involved in, IEA
- wnt8a (wingless-type MMTV integration site family, member 8a): acts upstream of or within, IGI with bmp4 PMID:12879074; IDA PMID:14973296 | involved in, IBA; IEA

Genes annotated directly: involved in, IBA (18):
- wnt16 (wingless-type MMTV integration site family, member 16)
- wnt6a (wingless-type MMTV integration site family, member 6a)
- wnt10a (wingless-type MMTV integration site family, member 10a)
- gata3 (GATA binding protein 3)
- wnt11f2 (wnt 11, family member 2)
- wnt5b (wingless-type MMTV integration site family, member 5b)
- wnt2 (wingless-type MMTV integration site family member 2)
- wnt6b (wingless-type MMTV integration site family, member 6b)
- wnt1 (wingless-type MMTV integration site family, member 1)
- gata2b (GATA binding protein 2b)
- wnt7ab (wingless-type MMTV integration site family, member 7Ab)
- gata1b (GATA binding protein 1b)
- gata2a (GATA binding protein 2a)
- wnt7ba (wingless-type MMTV integration site family, member 7Ba)
- si:ch211-86h15.1 (si:ch211-86h15.1)
- wnt4 (wingless-type MMTV integration site family, member 4)
- sox5 (SRY-box transcription factor 5)
- wnt10b (wingless-type MMTV integration site family, member 10b)

Further genes annotated to more specific terms (87):
- acvr1ba (activin A receptor type 1Ba)
- apc (APC regulator of WNT signaling pathway)
- apc2 (APC regulator of WNT signaling pathway 2)
- atoh1a (atonal bHLH transcription factor 1a)
- atoh1c (atonal bHLH transcription factor 1c)
- axin1 (axin 1)
- batf (basic leucine zipper ATF-like transcription factor)
- bmpr1ab (bone morphogenetic protein receptor type 1Ab)
- cnbpa (CCHC-type zinc finger, nucleic acid binding protein a)
- dcc (DCC netrin 1 receptor)
- dctn1a (dynactin subunit 1a)
- disp1 (dispatched RND transporter family member 1)
- dld (deltaD)
- dlx3b (distal-less homeobox 3b)
- dlx4b (distal-less homeobox 4b)
- drd4a (dopamine receptor D4a)
- en2a (engrailed homeobox 2a)
- en2b (engrailed homeobox 2b)
- eomesa (eomesodermin homolog a)
- evx1 (even-skipped homeobox 1)
- ezh1 (enhancer of zeste 1 polycomb repressive complex 2 subunit)
- fgf19 (fibroblast growth factor 19)
- fgf3 (fibroblast growth factor 3)
- fgf8a (fibroblast growth factor 8a)
- foxa2 (forkhead box A2)
- foxc1a (forkhead box C1a)
- foxh1 (forkhead box H1)
- foxi3a (forkhead box I3a)
- foxi3b (forkhead box I3b)
- foxn4 (forkhead box N4)
- gan (gigaxonin)
- gdf6a (growth differentiation factor 6a)
- gli1 (GLI family zinc finger 1)
- hey1 (hes related family bHLH transcription factor with YRPW motif 1)
- hoxa5a (homeobox A5a)
- hoxb5a (homeobox B5a)
- hoxb5b (homeobox B5b)
- hoxc5a (homeobox C5a)
- ihhb (Indian hedgehog signaling molecule b)
- isl1a (ISL LIM homeobox 1a)
- isl2a (ISL LIM homeobox 2a)
- isl2b (ISL LIM homeobox 2b)
- kat6a (lysine acetyltransferase 6A)
- kcng4b (potassium voltage-gated channel modifier subfamily G member 4b)
- kita (KIT proto-oncogene, receptor tyrosine kinase a)
- lhx3 (LIM homeobox 3)
- lhx4 (LIM homeobox 4)
- lhx9 (LIM homeobox 9)
- mgaa (MAX dimerization protein MGA a)
- mib1 (MIB E3 ubiquitin protein ligase 1)
- mnx2b (motor neuron and pancreas homeobox 2b)
- nkx2.2a (NK2 homeobox 2a)
- nr2f2 (nuclear receptor subfamily 2, group F, member 2)
- ppdpfa (pancreatic progenitor cell differentiation and proliferation factor a)
- prdm12b (PR domain containing 12b)
- rax (retina and anterior neural fold homeobox)
- sall1b (spalt-like transcription factor 1b)
- sall3b (spalt-like transcription factor 3b)
- scube2 (signal peptide, CUB domain, EGF-like 2)
- smad2 (SMAD family member 2)
- smad4a (SMAD family member 4a)
- smo (smoothened, frizzled class receptor)
- tbx1 (T-box transcription factor 1)
- tbx15 (T-box transcription factor 15)
- tbx16l (T-box transcription factor 16, like)
- tbx20 (T-box transcription factor 20)
- tbx21 (T-box transcription factor 21)
- tbx22 (T-box transcription factor 22)
- tbx2a (T-box transcription factor 2a)
- tbx2b (T-box transcription factor 2b)
- tbx3a (T-box transcription factor 3a)
- tbx3b (T-box transcription factor 3b)
- tbx5a (T-box transcription factor 5a)
- tbx6 (T-box transcription factor 6)
- tbxta (T-box transcription factor Ta)
- tcf7 (transcription factor 7)
- tcf7l1a (transcription factor 7 like 1a)
- tcf7l1b (transcription factor 7 like 1b)
- tcf7l2 (transcription factor 7 like 2)
- tfap2a (transcription factor AP-2 alpha)
- tfec (transcription factor EC)
- tmem88a (transmembrane protein 88 a)
- tmem88b (transmembrane protein 88 b)
- vsx1 (visual system homeobox 1 homolog, chx10-like)
- zc4h2 (zinc finger, C4H2 domain containing)
- zdhhc16a (zDHHC palmitoyltransferase 16a)
- znf488 (zinc finger protein 488)

GO term: cell fate commitment
The cellular developmental process by which a cell establishes the intrinsic character of a cell or tissue region irreversibly committing it to a particular fate.
Identifier: GO:0045165
Parent terms: is a cellular developmental process; part of cell differentiation
Child terms with annotated genes: cell fate specification (74); cell fate determination (4); T cell lineage commitment (1); glial cell fate commitment (2); muscle cell fate commitment (5); cell-cell signaling involved in cell fate commitment (1); neuron fate commitment (33); stem cell fate commitment (6); asymmetric neuroblast division (1); cell fate commitment involved in pattern specification (9); cell fate commitment involved in formation of primary germ layer (9); cardiac cell fate commitment (1); epithelial cell fate commitment (8)
